# quercetin 23-dioxygenase activity

Organism: Mus musculus
Source: miEAA, miRPathDB GO Molecular function mature

microRNAs (1):
mmu-miR-323-3p
